Organism: Homo sapiens
Source: Gene Ontology annotations
Aspect: molecular function
Evidence codes: EXP inferred from experiment; IBA biological aspect of ancestor; IDA direct assay; IEA electronic annotation; IMP mutant phenotype; ISS sequence or structural similarity; TAS traceable author statement

Genes annotated directly (3):
- NOS1: enables, IDA PMID:1689048; IDA PMID:35772285; TAS; IEA; 4 more
- NOS2: enables, IDA PMID:35772285; IDA PMID:7504305; IDA (occurs in cytosol) PMID:7504305; IDA PMID:7682706; 3 more
- NOS3: enables, EXP PMID:1378832; IDA PMID:1378832; IDA (occurs in endothelial cell) PMID:19666465; IMP PMID:23707606; 5 more

GO term: nitric-oxide synthase activity
Catalysis of the reaction: L-arginine + n NADPH + n H+ + m O2 = citrulline + nitric oxide + n NADP+.
Identifier: GO:0004517
Synonyms: nitric oxide synthase activity
Parent terms: is a oxidoreductase activity, acting on paired donors, with incorporation or reduction of molecular oxygen, NAD(P)H as one donor, and incorporation of one atom of oxygen
